# glycine N-methyltransferase activity

Organism: Bos taurus
Source: Gene Ontology annotations
Aspect: molecular function
Evidence codes: IBA biological aspect of ancestor; IEA electronic annotation

Catalysis of the reaction: S-adenosyl-L-methionine + glycine = S-adenosyl-L-homocysteine + sarcosine.

Genes annotated directly (2):
- LOC112443696 (glycine N-methyltransferase): enables, IEA; IBA
- GNMT (glycine N-methyltransferase): enables, IEA

Identifier: GO:0017174
Parent terms: is a N-methyltransferase activity; is a S-adenosylmethionine-dependent methyltransferase activity
